cell-cell adhesion involved in synapse maturation (GO:0090125)
Mus musculus, miEAA, GO Annotations indirect mature

microRNAs (11):
- mmu-miR-129-5p
- mmu-miR-136-5p
- mmu-miR-297a-5p
- mmu-miR-297b-5p
- mmu-miR-297c-5p
- mmu-miR-30e-5p
- mmu-miR-340-5p
- mmu-miR-466l-3p
- mmu-miR-592-5p
- mmu-miR-669n
- mmu-miR-758-3p
